GO term: positive regulation of L-proline import across plasma membrane
Species: Gallus gallus
Database: Gene Ontology annotations
Description: Any process that activates or increases the frequency, rate or extent of L-proline import across plasma membrane.
Identifier: GO:1905737
Parent terms: is a positive regulation of proline import across plasma membrane; is a regulation of L-proline import across plasma membrane
Regulates: positively regulates L-proline import across plasma membrane
Aspect: biological process
Evidence codes: IEA electronic annotation

Genes annotated directly (1):
- TMEM27 (transmembrane protein 27): involved in, IEA
